Factor: MEIS2 (Meis homeobox 2) (part 2 of 2)
Species: Homo sapiens
Database: GTRD 20.06
Method: at least one ChIP-seq meta-cluster of the factor in the promoter, -1000 to +100 bp from the transcription start site

Bound genes, continued:
ARRDC3-AS1, ENSG00000272410, IVNS1ABP, INSIG1-DT, FSAF1, TRABD-AS1, ABCA5, WASF1, ENSG00000224043, CD8A, DCAF11, CD63, HS1BP3, FUCA1, RSPH14, LINC00886, PPP5C, ENSG00000259316, STARD7, VXN, TBC1D19, ENSG00000225098, AC006460.1, BCS1L, MOSPD1,
NR2F6, TDRG1, SLC25A12, CPED1, SRGAP1, ZXDC, DCAF10, GFPT2, SHQ1, ZNF185, PPP1R11, DHX15, ATXN2L, TIAM2, AC010997.3, LARP1, HS3ST3B1, VANGL1, TMEM120B, EPS8L1, AL023581.1, RPRD1A, ZBTB12, SP5, CCDC171,
FBXO31, SRRM1, ZNF280D, SPTBN2, GARIN1B, ENSG00000213160, SELENOO, GPCPD1, RSAD1, SFR1, TMCC1-DT, BCL2L2, SMU1, SNCG, INSIG1, PAIP2B, TUBA1C, ENSG00000272146, LUC7L2, TBC1D25, SLC25A33, TRMT1, CCDC107, DKC1, VDAC1P13,
AC091965.1, FAHD2A, MYBBP1A, ITGB5, RPL36, MRPL30, GLIPR1L2, FAM78A, FH, LCOR, ENSG00000264150, CPT1A, BAZ1B, ENSG00000267852, SLC49A4, MSH5-SAPCD1, RAB11B-AS1, SNORA41B, ETV5, TEX264, MIR4259, ATP5F1E, FALEC, EEA1, RFESD,
TUBD1, B4GAT1, KIF18A, AC007250.1, TSR3, EGOT, PIGM, WNT9B, RN7SL774P, BLVRA, SBNO1, RRP1, ZNF503, PCBP3, DBNL, AC007950.2, TSPAN14, GPR101, LINC02756, TXNDC9, ENSG00000257135, AC012358.3, TFDP1, SLC22A14, CHD7,
ZNF80, USP41P, RNASET2, UQCR11, CDK6, PRRC2C, MGAT3-AS1, STOML1, TAOK2, ZBTB17, SLEAR, GET4, PRKAR2A, RRP7A, ELAC2, KIN, SRP72P2, PIP5K1C, PPP1R27, ENSG00000176124, GRB2, ZFYVE21, GPHRB, ZNF486, BAIAP2,
AL645608.2, UBR3, TMCC3, ENSG00000271616, PHF23, DLEU1-AS1, FREM1, MYH7B, BPTF, LIPC, ENSG00000197943, SPOCK2, ENSG00000259196, EIF2AK3-DT, BACH2, ENSG00000119812, PARP1, ABHD5, PMEL, ENSG00000278982, DPYSL2, SEC61G, GVINP2, CPQ, REST,
FABP5P5, MITD1, TBC1D20, ULK1, TFAP2A, ALDOA, AC004637.1, TMEM161B, EEF1D, LINC00896, MIR3178, SH2D2A, MCU, WNK2, OSER1, ACTR3C, ZNF101, TRIM55, TUBA4A, AC008875.1, PPP4R2, SMIM2-AS1, CNOT6L, XRCC2, METTL25,
PRMT9, THAP11, CCDC8, UQCC5, ENSG00000278822, ENSG00000273432, RNF138, COQ2, LINC01298, TRDV3, PPP2R2A, SELENOW, AIRIM, MORF4L1, TMEM138, AMZ2P1, GRWD1, KAZALD1, PIAS4, TJP2, LOC100128334, IRGQ, CIC, OR52B6, RUBCN,
CA5BP1, WWOX, JUNB, SH2D3C, PDGFRB, ASTN2, NDUFA8, NGDN, PRELID3B, PDE6G, AP001330.4, SEPTIN7P11, EIF3K, UXT-AS1, MCPH1-DT, CEP295, PPP1R13B, IMPDH2, MGAT1, AC092484.1, TUBGCP3, OXA1L, ELOVL6, RAB10, DTNBP1,
CDKL3, RXRA, OSER1-DT, TRAF7, ENSG00000252139, PABIR2, IDE, GON4L, DNA2, ENSG00000225138, HMGN4, STON2, RNU6-194P, ENSG00000203321, ZNF19, ALYREF, DENND6B, SPRING1, KIFC1, LOXL1-AS1, UBE4B, DNAAF5, AC109597.2, GRAP2, LINC01090,
ENSG00000257221, BLMH, AL158151.4, VAPA, SUMO3, AC104662.2, ENSG00000228624, AC135178.4, ENSG00000268364, ENSG00000271853, LIPT2, NAMPT-AS1, SNORA50C, SPATA20, CEP131, ENSG00000203709, HNRNPC, ENSG00000281501, FPGT-TNNI3K, TRIM38, RBM5, FKBP1A, P2RX5, OXA1L-DT, POLE4,
ATP1A1, ENSG00000268744, ABCA17P, SIRAL2, HAND2, LOC102546299, PIGL, AC064801.1, SLC5A3, ACAA2, ATP6V1G1, BLOC1S5-TXNDC5, TMCC1, AP3D1, TEPSIN, PPP1R15A, SNORD104, AL020997.2, CDRT15P3, ENSG00000279746, PGRMC2, ENSG00000272081, ELP5, AC068389.2, VTRNA1-1,
PRICKLE4, EZH1, PPTC7, NUP107, AC004702.1, LOC124903372, PRKD1, PTGDR2, RHCE, GUSB, MRPL12, SLC16A13, ENSG00000270177, PHF1, RNU2-17P, SCAMP1-AS1, HBE1, SLC27A1, SRPK2, ABCB9, ELP6, HDLBP, PAFAH1B1, MKS1, CYRIB,
TMPRSS11F, GNB1L, ENSG00000223653, GALNT11, ATP6V0E2-AS1, MBOAT4, GZF1, UBE2M, TTC9C, TDP2, HLF, BNIP3, RBM47, NOP56, TTC39A, MIPOL1, APBA3, ACVR1, SMG6, ENSG00000227671, SNX25, DNAJC8, GAS2L3, TCF7L2, AC010327.5,
GPR132, ADGRV1, IFT122, SNHG3, RN7SL346P, SEC24D, AC009126.1, RALB, HOXB9, BLCAP, FAF1, CISTR, AC092953.2, MCM3AP-AS1, ERICH1, HPD, SMAD3, SNX14, ENSG00000229140, AL450468.2, PCBP2, ENSG00000229666, NBPF1, PNRC1-DT, CBY1,
HDAC2, SPATS1, SIRAL1, AL359915.1, AP4M1, ZNF91, FBXO9, PYCR3, PSMA4, CLCN5, GEN1, LETM1P1, CDK4, ENSG00000259609, HAUS3, ERV3-1, PAGE5, PKD2L2, OTUD4, ENSG00000277444, TCAIM, HES1, LINC00501, HMGXB3, AL157392.3,
UBR7, PIK3CA, KLHDC3, LINC03100, SLC52A3, LRCH3, LTAP1, EXT2, AC016994.1, ACTG1P14, MAGI1, SLC68A1, NSF, RDM1, IZUMO4, EDRF1, TIGD1, ENSG00000273154, LTBP4, MOCS2-DT, PRXL2B, RPL23P7, ZNF563, POLR3B, USP15,
SIX5, ENSG00000237352, CFL1P1, WAPL, C1QBP, DENND2B, HSP90AB1, CUTC, ENSG00000224614, PNPLA4, FAHD1, MAPKAPK3, MYOM2, RNA5SP449, DYSF, ENSG00000145391, LOC101928093, USH1G, SH2B2, AC060234.1, DNAJA3, MKNK2, NLRP6, ZNF169, TRAJ23,
PATL1-DT, STC2, AK2, MDM2, TM9SF2, ENSG00000250654, R3HDML-AS1, NNMT, ZFP90, ACOX2, AC093916.1, ENO3, ZNF584, AC123912.2, TRIM28, ZNF639, ENSG00000254120, TNP1, RNU2-6P, ENSG00000259562, SAMD13, LOC105370645, WWP2, B3GALNT2, AC005753.1,
TCTN1, ENSG00000224412, MAFA, TMC6, ZNF219, MBLAC2, RAB11B, PXK, SERINC3, AC104123.1, PITHD1, UGCG, ZNF254, ZNF263, STXBP2, LIAT1, NUDT9, AIM2, DHRS13, GATAD2A, ITFG1, TVP23B, NOS3, EVI5L, ENSG00000256987,
EPHB2, ARHGAP29-AS1, OIP5, CTSD, EP400P1, CCDC43, TLE2, CD53, ATP6V1B2, ENSG00000159239, CCT3, AP2M1, RN7SL697P, AL121759.2, ENSG00000235408, COMMD3, ALG8, NSMCE2, ZNF589, HMGCR, IKZF4, CASP2, LRWD1, BCL2L2-PABPN1, ENSG00000237945,
FAM114A2, RARA, DGKZ, VMP1, IL11RA, ENSG00000233766, ZHX1, GATA6, SHOC2, SLC9D1, ENSG00000279747, ZNF320, ANKRD13C, NDUFA6, ROPN1L, SF3B1, CCNE2, ATP6V0D1, KARS1, ETS1, UBR4, CYSRT1, IGF2BP3, GPI, CKLF,
ENKUR, AL645608.1, SSBP2, ARHGEF2, ACD, DNAJB5-DT, AC005332.4, TMEM250, ENSG00000214145, MDC1, CD34, NPAS2, MIR4999, ATG5, ABCF3, BCKDHA, AC073657.1, MYOM3, ENSG00000215878, RNU6-920P, ENSG00000250061, PACRG, AP000944.1, TM4SF19-AS1, PPAN-P2RY11,
STAP2, NICOL1, OTULIN, RNF166, MCM3AP, GPR35, CBX5, RTN3, NUP85, ING2, RNA5SP146, FAM47E, ENSG00000255104, ANGPTL6, RSRP1, SDHAF2, RAB3A, CRLF3, SLC37A4, MPP2, CLIC1, ZNF276, EXOSC5, MIR3181, AP005137.2,
KLHL22, ZNF483, RASGRF2, AL139424.1, PAN2, CYP3A5, LINC02140, RELL2, TMEM126B, ATP9B, NAPEPLD, EEF1A1P23, MAPK10, ACAD9, PDS5B, COPB2-DT, ZNF717, NDUFAF6, FARSA, MYLK3, RNVU1-6, ENSG00000261514, APC, ZNF8-DT, ZNF443,
RER1, GLE1, ARMC7, HM13, AKTIP, BAHCC1, ADGRG1, SLC1A3-AS1, BSN-DT, ENSG00000229542, CCNG1, UBN2, AL353622.2, ZNF546, MRTFA, PHF6, RNVU1-15, NMUR1, AC068580.1, CSMD1, CNTROB, RNF123, ZFYVE16, GHRHR, KLK2,
LOC284788, ZFYVE1, ENSG00000259984, ZNF695, KLHL6, HEXIM2, NELFA, ZNF675, POLR2H, ZBTB10, ENSG00000256966, CCS, SOCS4, CR1L, EPC2, LINC01992, FMR1, EIF1AX, CFAP206, EXTL2, C3orf86P, GNPTAB, ENSG00000242073, ZMYM5, DDX5,
UBA2, TBCA, DOCK7, MRPS27, ABHD18, TRIM23, SMARCA2, ICA1, MYL4, ENSG00000236021, KLHL11, FHL1P1, PCNX3, ZNF106, ZCCHC2, RABL6, PRORP, AIDA, TRIM69, PUDP, MIR1208, U2SURP, ENSG00000272692, RPRD1B, VEPH1,
TMEM260, SSMEM1, SYT17, DCAF16, SC5D, IFT46, AL118558.3, MEG3, TIMM21, STIM2-AS1, PNPLA8, MRNIP, LINC01825, TCEANC, ENSG00000188223, ENSG00000179038, IRF2BPL, SAXO5, RDH10, LOC101927769, SNORD60, ADIPOR2, PLEKHA8, DPY19L2P3, VWA8,
ATG16L2, TRPM1, RNU5B-1, RPL7P30, GOLGB1, AC011468.3, LOC101927588, AACS, FADS1, AC064836.3, ENSG00000259522, ENSG00000278918, METTL22, ABR, ENSG00000255254, PLEKHB2, RHOT2, COPS2, MTCO3P12, GPRIN2, CCDC85C, YIPF5, ITGB1-DT, LENG8-AS1, KRTAP10-1,
ZNF726, AC078852.2, CYCS, CCDC40, TTLL4, ADSL, SUCLA2-AS1, DCAF8, HS1BP3-IT1, AC026726.1, LINC00921, AL158835.2, RAB5B, AC005342.1, THOP1, NXPE3, TIMM9, AL034546.1, UBE2D4, KLRK1-AS1, LSM7, MRFAP1L2, C19orf81, DLL3, PAQR8,
ENSG00000254762, ENSG00000267110, ENSG00000260081, ACOT13, SNORD118, SEC61A1, TRPS1, EVI2A, LFNG, ENSG00000280987, ZNF25, CFDP1, SYMPK, RPL7, ADTRP, COPB2, SPECC1L, CCNI, POR, RAB40B, SENP3, SKA1, POLN, NR2C1, OR52A4P,
SULT6B1, PPP1R12A, HNRNPUL2, PLSCR2, ENSG00000223749, DSCR4, RBM19, ENSG00000164393, CBX8, SPATA1, ACAP3, ENSG00000237139, CCT7, CLCN3, ARHGEF18, KLHL17, POMT2, C10orf95-AS1, CSNK1A1, ENSG00000262879, ENSG00000231747, ZMYM3, GCSAML, TBC1D5, L3MBTL3,
TM2D3, PLEC, MSH4, SPRY1, LRRC27, BTBD9, MED9, ENSG00000254518, PPP1R7, PDCD6IP, FKBP8, GADD45A, PUS3, PRDM10, LRRC41, MORF4L2, LINC01144, MUC12-AS1, ANKRD20A11P, ZNF821, AL158817.1, ZC3H18, NDUFA12, ENSG00000196741, LINC02983,
IDH3G, RNF38, TAF4B, CHD9, POLH, TAT-AS1, LOC101929104, POLRMT, ATG2A, NAT9, ZNF257, EID1, ENSG00000244239, ANP32E, SSR1, ENSG00000224427, PTMA, BICD1-AS1, LINC02652, SLC35B1, PSMC4, CRPPA-AS1, NDUFS6, C8G, PPM1K,
EI24, TMEM63B, ZNF678, AKAP8, KHDC4, EID2B, ENDOV, NOL3, MIR4276, RANBP3-DT, PPFIBP2, AGBL5, HMG20B, POLR2F-AS1, ADAM10, SCHLAP1, SEPSECS, NOMO2, AC092567.1, RN7SL418P, WT1, SLC26A11, SERAC1, CLCA3P, S100PBP,
SLC38A12, NACA, SSB, ENSG00000235494, DNAJB8, CDCA3, BCAR1, LINC01315, P4HA2, FAM161A, ENSG00000144785, FAM219B, PTPN13, LINC03234, ARV1, EIF2S2, GSDMD, KHDRBS3, USP49, TMEM62, SAMTOR, MTTP, BORCS8, FPR3, AL158847.1,
ZNF449, KDM7A, IP6K2, MGRN1, ZFYVE27, CCDC93, AC007014.1, C16orf95, MNX1, SLC35E3, DNAJB9, HNRNPLL, SELENOT, TMEM179, AC009336.1, GREP1, LOC105372738, AL031123.2, LINC02098, IPO11, ENSG00000202360, RPL5, DCTN1, CENPI, CPLANE2,
ENSG00000280161, PXN, SPRYD7, ZC3H3, NEMP1, GATA2, ENSG00000266969, DCXR, ENSG00000105793, KRT18P55, ENSG00000238058, ENSG00000249572, WWTR1, WT1-AS, BLTP2, AC008154.2, RO60, ZDHHC7, ENSG00000260213, ZNF232, ERVFRD-1, AFG3L2, TOR3A, LAMB4, CDC40,
TPM4, ATL1, RBM27-POU4F3, LBX2-AS1, HOXC9, CCDC174, DNM3, LOC124904669, LSP1P4, AC068987.3, DRAXIN, CT70, PCNX4, CCDC150, ENSG00000235035, TSPYL2, PAPSS1, SULT1A2, NGRN, ZNF653, AC073957.1, ENSG00000225880, JKAMP, NOB1, ANAPC7,
IQCC, ASCC3, STUB1-DT, ZPLD2P, UGP2, ICE1, RN7SL692P, ENSG00000217078, DOP1A, UCP3, SFXN1, CANX, TDP1, GPR183, GAA, C2orf15, EMD, OCEL1, DNAJC3-DT, ENSG00000213888, UXS1, GCNT2, ENSG00000277583, CRYM, GJC2,
RAPGEF6, SPATA31A6, AL139412.1, RAB7A, DUSP7, ENSG00000236307, SUGP2, SKIDA1, HOXC13, TTLL9, ENSG00000267179, MLF1-DT, ENSG00000239523, AC122688.2, ARFGAP3, LAPTM4A, COMMD8, SYNGR4, MGME1, LOC100505942, LOC107986277, ATP6V1D, AF241728.1, ENSG00000229970, GTSE1-DT,
ATP6V0D1-DT, MAZ, KDM1B, ENSG00000258620, ENSG00000283147, Z99716.1, ENSG00000256346, REEP4, ALDH2, EXOSC8, AL132655.3, ENSG00000279069, ORC6, RABEP2, ARRDC4, WBP2, FSD1L, UBE2O, ENSG00000268560, PROS1, HGS, DCTN3, MRPL34, AC096992.2, FLNC,
PAQR4, MARK4, CCDC127, TWF2, B3GALT6, TTC3, FPGT, HLTF, SPTLC1, DSTN, OR51B5, RNF187, COX10, RIDA, RBAK, AC067817.1, HHEX, CNPY2, RBBP4, AC080013.5, EIF2D, UBASH3A, B9D1, DAB1, SH3BGR,
ACTR1B, CDAN1, ENSG00000259270, EXT1, FAM174B, FYCO1, ENSG00000272894, ODAD3, ARHGEF10, PRPF3, TNS3, STX18-AS1, GTF2A2, UCA1, PRPF40B, POLE, ENSG00000254979, PASK, PHTF2, CRYBB2P1, EP400, UROS, CCHCR1, CTBP1-DT, DAND5,
ENSG00000245768, CTPS1, AP005202.1, YIPF2, ABRAXAS1, ENSG00000281938, TRAJ13, RNF167, ATPAF1, ZBTB43, TUBB2B, FAM184A, MIR615, LINC00690, CCDC86, ZNF10, TFR2, AC098850.2, SBF2, AKAP1, PLAU, VARS2, LINC01972, MRPS9, PEX5L,
LOC100422399, PLEKHA8P1, EVI5, ENSG00000279840, AC233280.1, RPS15AP15, PTTG1IP, HRAS, ZNF681, TMEM169, NUCB1, ASRGL1, FXYD6-AS1, PHC2, SNORD2, SMAP2, SERTAD4, LINC02981, NAV2, PUSL1, TYRO3, KCNMB3, ZNF75D, FOSB, MTHFR,
NAXD, LIG4, NABP1, HEXIM1, GATA3, DLD, GAK, RBX1, ZNF429, YPEL3, EML4, ENSG00000273184, MYPOP, LINC01732, POFUT2, ENSG00000279613, ENSG00000272525, ENSG00000272162, TIGAR, SPPL2A, ENSG00000271119, EIF4H, IL15RA, AL138831.1, OTUD5,
ZNF554, PPP1R3B, TTC7B, ZNF765, PSIP1, CASP3, AC022400.4, TACC1, ENSG00000203441, PRKCE, SEC14L5, PDXDC1, MTNAP1, SLTM, LUC7L, LOC100422418, PPP2R2D, BCL2L1, ST7L, WDR6, AL354892.1, AAAS, AC246785.3, URGCP, CS,
LSM2, JAM3, MAD2L1, CEP44, AL020996.1, MIR5188, SNAI3-AS1, TLE6, MIB1, ZNF37BP, CECR2, TF, GID8, WARS2, GPALPP1, CXXC4-AS1, AL354919.2, NISCH, PAGR1, LUCAT1, NANOGNB, TUBA1B, ARHGAP25, DAPK2-AS1, TMEM182,
DESI1, C2CD3, BIRC6, INTS3, TDRD7, SNORD87, L3MBTL1, C1orf122, EGLN2, CENPO, EIF2AK1, GFER, LRRIQ3, FOXO4, UFD1-AS1, PIK3C2B, AC009951.5, ENSG00000231840, AC009163.6, ENSG00000254678, EXOSC10, PLA2G4C, AL139035.1, TSC22D1, UPK1B,
OASL, TRIM80P, ZNF674-AS1, ZEB2-AS1, SPAG1, SEC14L4, RBM12B-DT, TMEM145, LOC124903037, LINC01929, SRRT, RB1CC1, CCT6A, WARS2-AS1, AL731533.1, MBD4, LRP2BP, CASZ1, MRS2, PEX16, GRM4, LOC105379327, RBSN, SLC9A9, HDIP1,
SYF2, DAZAP1, KDM4B, RAB39A, DCUN1D1, TMOD3, NNT, C2CD2L, CYP17A1, ENSG00000239552, ARMCX4, TUBE1, DENND3, RNF145, TMEM248, NFAT5, UFL1, SCRN3, LOC105369187, CLCN6, ENSG00000237947, B3GNT4, SPTAN1, TMEM141, PBX3,
SSPOP, BST1, CDK9, LOC105371083, FAM24B, GPATCH8, AC026471.1, CXCL16, MAP3K12, ENSG00000248118, PANX2, AL583810.3, PAN3, FASTK, MAP2K2, GAMT, ZNF876P, A1BG, SDHAP3, OSGIN2, CREM, MIR3122, ZMYND8, R3HDM2, LINC02506,
DNAJC3, SDSL, EIF2S1, MYG1, RNF19B, ENSG00000255115, ENSG00000261349, ENSG00000256632, HIRA, SWI5, MAFG, UTP20, ERRFI1, ENSG00000259498, AC092839.2, GLYATL1-AS1, TRIM37, GDF5, CLN8, LST1, EPC1, ULBP2, CCDC88A, SCAF11, LINC00160,
IL19, NDUFA5, RPS6KB1, LMF1, SDF4, KDELR2, MINK1, ENSG00000201533, PTPN23-DT, ARMC6, ENSG00000152926, KDM8, ZFP91, NPM1, RNU6-992P, GSR, AJ009632.2, SPG21, ZNF335, ENSG00000271002, LOC101927018, PRPF39, UBL3, CEP57L1, LOC100289230,
PMS2CL, STX7, CIDECP1, CREBRF, CHCHD2, XPO5, CHKB-CPT1B, ICE2, TAB1, KDM2A, RNU6-1039P, MYH2, ENSG00000233529, HNRNPH3, OSCP1, PMS2P3, ENSG00000256591, DMD, SPATA4, EBLN3P, ZSCAN18, ELP2, MPHOSPH9, ENSG00000228506, NDRG3,
KCNC3, SETDB1, TUBG1, DNAAF3, ZNF337-AS1, DIPK1A, PHF20L1, RHOG, LINC01431, NFU1, SMC5, BROX, CDKN1B, MAP3K4, SNORA26, PRPSAP2, ENSG00000277108, KDM5C, ZNF844, PRPSAP1, TLX1, MPG, RSPH3, ENSG00000141858, RARS1,
APBB2, BCAT2, LINC00869, MARCHF2, LYVE1, VPS28, NPAT, ZNF746, VCPIP1, USP10, ENSG00000259404, SLC35D1, CCDC87, AL662844.4, KIAA0930, FTX, BLOC1S4, FZD4-DT, AC134043.2, ZNF791, CYB5D1, MTFMT, SPTSSA, FKBP3, TRPC6P3,
RAB35-AS1, UTP23, DNM1L, ZNF251, BAMBI, GDF15, CLGN, ODC1, KCTD16, IPPK, SNX12, HACD3, OCIAD1, TMEM263-DT, ENSG00000250222, LINC02432, ATP6V1FP1, SRPK1, GATA4, EHBP1, ISCU, KITLG, MAP3K3, SCAP, TMEM38A,
SEC23IP, ENSG00000270249, ENSG00000230385, LYPLA1, ENSG00000279964, ERGIC3, ZBTB18, ENSG00000105889, AC082651.4, PRDX1, AC112236.2, RASIP1, MEIOC, STARD10, ELK1, CMTR2, PLD6, PDZD11, LOC105370921, AL034428.1, LOC124902108, AL512604.3, EPB41, ENSG00000238290, COPS7B,
MIR4458HG, ERCC5, TTC7A, MIR4795, PELI1, LINC02594, NPIPB8, ANAPC13, CTNNA2, TGIF1, DMTF1, UNC13D, UBXN8, USP53, RORA-AS1, GIN1, ZNF701, C4orf36, AL392046.1, PDZD2, AC005837.4, RNY3, BRICD5, CPSF7, AKAP2,
SDHA, ARHGAP28, ACAA2P1, PTPN4, ENSG00000223804, FGGY, PSMG4, EMSY-DT, SPDL1, ENSG00000277922, ZNF781, ZHX1-C8orf76, SRGAP3, PGLS, ELFN1-AS1, ST18, PTCD2, EOLA1-DT, ZNF740, MCM4, SERP1, KRT18P52, MRPL41, GFRA3, BTBD7,
PTS, ENSG00000267518, DOCK8, DCAF12, SDHB, ARID1B, ENSG00000253390, ENSG00000248552, AL392172.1, CLN5, APOO, PPAT, ENSG00000258704, MBD6, RPA1, GPBP1L1, CROCCP3, FAM66B, NAA25, MAML1, RAD23B, AL590714.1, GTF2I, OGT, POLR2F,
PTCD1, GSDME, ENSG00000169084, ARF4, SAFB2, SYPL1, CCDC50, MED27, SLC6A6, GTF3A, ZNF714, MSH6, SPACA6, ZC2HC1C, TRMT61B, DYNLL1, AL031432.3, SPG11, RBBP8, ZER1, ESF1, ENSG00000237499, AL121655.1, PGLS-DT, MYO1D,
RETSAT, NAP1L5P1, EPRS1, SVIL-AS1, PSMA5, SNX8, AC100847.1, ENSG00000267383, C2orf42, PLAA, NAA16, CRYL1, ATF5, ENSG00000253720, ETV1, BRSK1, LINC01124, ZEB2, ACTL6A, NOL4L, TSPAN13, KAT7, YTHDF1, PLEKHM1, EHD1,
NGEF, ENSG00000234350, CELF3, POLR3H, ZNF12, KLHL27, ENSG00000269580, DNAJC1, LPCAT4, TCOF1, LCNL1, MCM7, AL731577.1, TAF6, ZNF526, INO80E, FER1L6-AS1, APLNR, PDRG1, MALAT1, PPCS, RAB4A-AS1, ZNF280B, TARS1, ESRRA,
AC110285.5, PYGL, HOXB3, ABCA7, ABCB7, CORO1A, UBE2T, FKBP14, DYNLT2B, ENSG00000261029, DDX39A, RNU6-398P, MFSD6, WDR4, PRKRA, ENSG00000242147, AC098479.1, TBCD, TEC, ENSG00000226515, CCT6P3, AC005759.1, SPHK1, BLVRB, C19orf47,
LOC101928087, MIR3912, EFCAB11, SVBP, KLF5, PTPA, ENSG00000233236, AOX2P, TBPL1, TMEM102, CEP192, SPINK4, ARHGAP33, CSF2, AKAP1-DT, ABALON, SARS1, VIPAS39, RPS18, MYO18A, CYP3A51P, PCYT1A, ZNF833P, AC147067.1, JTB,
FMR1-AS1, PNKD, SHB, NDUFC2, CD99L2, LMO2, ISCA2, DHX9, AGBL5-AS1, RNVU1-21, MTHFSD, SPPL3, GALNTL5, DEPDC5, DUSP23, TXNDC16, STAG2, SMAP1, PANK2, HOXA6, UVSSA, AC018552.2, LINC01056, AL137802.2, TMEM41B,
SIRT6, UHRF1, SPAG5, IRF7, ENSG00000281676, ENSG00000273677, FAN1, CARD8, ENSG00000267059, STX1A, AC087477.5, SERINC1, HIRIP3, SLC27A5, GNAO1, LINC02356, VPS52, MRPL24, LINC02412, KIF5B, ENSG00000260774, SLC25A44, HNRNPDL, TEAD4, CBFA2T3,
ENSG00000272562, MGAT5B, IRF3, RPLP2P4, PGP, LINC02139, NDUFAF4, ENSG00000230658, OPTN, AL512306.3, LYZL4, PDE4DIPP6, AKT2, ENSG00000181222, STARD6, CEP250, RAX2, HILPDA-AS1, DSN1, DPP9, SMARCA4, ENSG00000260490, PHLPP1, MAF, SEC31A,
TMUB1, DHX36, RFX2, R3HDM2-DT, OBSCN-AS1, RECQL4, VPS53, UBAC2-AS1, PIH1D1, LOC100996437, MRFAP1, LGR5, ENSG00000203497, NIFK-AS1, TMEM106C, C22orf39, OPA1, LOC105379311, NUP50-DT, TRPC6P10, CCND3, TOP6BL, ADGRG3, ZNF845, CGRRF1,
EVL, ZNF503-AS2, ZNF232-AS1, HES4, PDIA4, ENSG00000243680, MAN1B1, SMG9, HSPA13, DYNC1LI2, TMEM52, CDKL1, ANKRD31, NUP93, SDHAP1, FBRS, MTHFD1, FGD6, ACOX1, CFAP97, ECE1, IQCH-AS1, PRAME-AS, ENSG00000283142, RNU7-124P,
PPIP5K2, ERP29, WTAP, MIR3651, CLUHP3, NCAPD3, ANKRD37, LINC01777, MLF1, ABCA9-AS1, TSPAN31, SBF1, THAP9, WDR7, SLC25A20, NBPF9, CDH15, MBD1, PYGB, SLC4A2, AC022364.1, RN7SKP116, PPP6C, IMMT, AC107375.1,
MOV10L1, CISH, ZDHHC16, NIBAN1, ZNF324B, ENSG00000263096, HEXA-AS1, AHI1, TMEM14B, CPNE1, NSD2, COG6, SCAT2, TIGD5, PATL1, ENSG00000267858, RNU6-523P, ARRDC3, TAX1BP3, ACKR1, CLK4, MPDU1-AS1, DGUOK, RNF7, ENSG00000259425,
PPP2R3C, CALCOCO1, UQCR10, RUSC1, ASF1B, PRR13, RSRC1, MIR1207, DPYSL5, WDR43, ATP6V0D2, TUBB2A, PMS2, NEK5, ACOT8, UBA5, AF111167.1, TOP1, TASOR2, ARHGAP21, ACKR2, JADE2, ENSG00000273654, TMPRSS4, LINC02901,
LOC124900339, ENSG00000254860, AEBP2, ID1, USP22, SLC26A4, TAF1, KDM2B, SUN2, TFF1, PIGV, LEAP2, ENSG00000279164, ATAD2, YPEL1, RN7SL836P, LINC02166, AKIP1, GARIN5A, ESR2, SMAD5, Metazoa_SRP, EIF4E2, MSL2, PCLAF,
THAP7-AS1, KIFC3, ZNF484, STAG1-DT, MYB, CCL24, PNMA8A, TIAL1, ENSG00000282278, NUP50, COX6C, MCUB, AL359636.1, FSD1, IWS1, ENSG00000253258, MIR3661, PKIB, FAM133B, GTF3C1, ENSG00000272752, HSPBP1, SLC35B3, KCNB1, ENSG00000224126,
EXOG, HEXD, CHMP2B, ENSG00000227361, CT55, LIPT2-AS1, CCDC74A, ZNF2, CAPN8, ZNF799, HDAC8, SAE1, POU6F2, TMEM143, ENSG00000228782, ENSG00000272657, SART1, NELFCD, NOP2, MYO1H, AC009093.4, HCG27, MIB2, MAP4K3-DT, MICOS10,
NIPA2, AC007991.3, HINT1, TNS1, YLPM1, COX18, GNB1, AKNA, AC005041.3, SSNA1, RBL2, RN7SKP168, DNASE1, CLASP2, METAP1D, ENSG00000260602, ENSG00000133961, TPM1, GEMIN2, RABEP1, GSTO3P, POLR2J4, SDCBP2-AS1, ATAD3A, FLYWCH1,
CFLAR, NOP53-AS1, ZNF503-AS1, ZSWIM3, COA6, AC005614.1, ACVR2A, PNISR, SIRT5, SPAG9, AC123595.2, ZBED5, SAAL1, HSPB9, PEX5L-AS2, MAD1L1, CNPY4, KRABD4, PHC3, ISOC1, UQCRC1, XIST, RNU1-19P, CCDC7, ENSG00000254887,
LRBA, RND1, ZNF271P, MECOM, NCOA4, ENSG00000196826, RNF139, GRK5, KRTCAP3, ENSG00000244879, PGPEP1, LPCAT3, CASP8AP2, GK2, ENSG00000229647, JMJD1C-AS1, MTFR1L, S100Z, U2AF1L4, MTPAP, ENSG00000279744, TMEM253, ANKS1B, KAZALD1-DT, DNAI7,
CFB, RPS15P1, BCLAF1, ACTN4, AFG2B, LINC00881, ENSG00000229497, MED15, LTBP1, LOC124903098, ZNF420, FUT8, PKN1, A1BG-AS1, KRT8, FBXO32, POMT1, MLH3, EHD4, AC092720.1, FBXW7, HECW2, NRBP1, SYT5, GPR146,
SYNRG, AHCYL2, FER, LCA5L, ENSG00000255144, RPP38-DT, ITM2C, CHCHD4, EFNB2, ENSG00000229386, BICDL1, CREG1, PPP2R1A, MIR3913-1, FANCG, CRHR2, PCMTD2, LRRFIP1, IFITM2, SIRT2, PRECSIT, AFF1, PLA2G6, KIFBP, DNAAF1,
P2RX6, VPS26B, ERI3, ADAM17, DYNC1LI2-DT, AC092868.2, SIK3, ARRDC1-AS1, CAPN7, KIFC2, HPS6, OARD1, AC092468.1, ZBTB38, AL161756.1, TTC21A, G2E3, ENSG00000270299, ARID5A, DPF2, ZNF329, PLS1, TXNRD1, ENSG00000227245, RMRP,
TBC1D12, ZNF559-ZNF177, ENSG00000271343, ENSG00000275613, ANKRD12, EIF2B3, AP1G2, CCDC80, AC092068.1, TBC1D24, RNU6-1034P, SDCBP, ENSG00000230138, PARP16, SORT1, MIS18A, TTC23, ENSG00000259867, MIR1265, ENSG00000273270, ACP1, ENSG00000269110, IKBKB-DT, RGS12, MIR545,
LRRC8B, H4C3, AP001046.1, TBC1D10A, BAG1, LAMTOR3, MIER1, IFT172, ZNF674, MCRS1, MAPKAPK5, PI16, ENSG00000279086, THRA, CAPZA1, NOMO1, CPSF3, PCNX4-DT, ATP5MC2, DEPDC1-AS1, CCNT2, PRKRIP1, NDUFV2, SNHG25, FBH1,
FEZ2, TSC22D3, ENSG00000271500, CSGALNACT2-DT, MAST4, RPS19BP1, LINC01332, CBFA2T2, GCK, SS18L1, WDPCP, BRD7, CHD9NB, LINC00910, AC000035.1, EWSR1, VTRNA1-3, ARMH2, INTS11, ULBP1, MEA1, SYS1-DBNDD2, CAPZA2, DPCD, IFT80,
AC104187.1, RPS4XP16, FZR1, ENSG00000232022, ENSG00000259843, SACK1A, ZNF670, NEK7, ENSG00000235790, AC084871.1, WIPF2, RAB23, TMCO6, TSC22D4, CDPF1, DDX3X, PSKH2, WAS, ART4, CDKN2D, BSDC1, DCTD, DNAJB6, TNFSF13B, HMGN1,
TATDN3, ELAPOR2, KCNRG, ENSG00000265428, RSL1D1, PIR, ZFTRAF1, CLMP, ENSG00000230647, PDXDC2P, COL9A2, MYH9, POM121, TADA1, NT5C3A, TSPAN12, ACTR2, ENSG00000279753, RN7SK, ENSG00000187534, AC095057.2, ATXN7L3B, ENSG00000224238, ZNF766, ZNF438,
RN7SL1, GMDS-DT, ENSG00000214283, PI4KA, CHD2, ST3GAL5, LGR4, EGR2, RPS9, ABCC5-AS1, CDKN2C, C22orf23, DHX34, RAD21, ELOA-AS1, THAP12, FAM229B, ENSG00000225264, GTF2IP1, TMX3, ENSG00000272896, LMF2, CLDN23, HELQ, NEDD4L,
BOD1, DNAL1, DMXL2, ENSG00000233396, RNVU1-4, GCLM, KRT9, NAP1L4, BSN, ENSG00000230427, TSEN54, AIFM1, ACTR1A, IQGAP2, FADS2, NOC4L, JPT2, CLIC4, ATG10, ITPR1, CHMP3, HNRNPU, GPR137, NDUFA3, ZNF142,
ZNF607, BNIP3L, DNAJB2, AL034548.1, ENSG00000257303, STK32C, ITGA11, CNIH1, AC027307.3, ADGRL1-AS1, RUNX1T1, BCL2L12, QPRT, FUT1, GXYLT1, ENSG00000263307, PAM16, DCTN2, STIM2, EEF1AKMT1, C1orf159, HBD, SRP54, ATOSB, LOC124904695,
NEB, IL17C, SHC1, JMJD1C, RPL8, PTPN12, PIGP, NUCB1-AS1, UTP4, LINC02482, SRP72, CWC27, C4BPA, SLC67A2, FMNL3, SNX16, TMED4, PIGH, CEPT1, CDK2AP2, SLC46A1, CC2D1A, DNAJC30, CCDC159, RN7SKP123,
AL137078.2, STRN3, DENND5A, ZSCAN23, CCDC59, CPSF2, AC092944.1, LOC100420647, C8orf44, GATD1-DT, COQ7-DT, SUPT4H1, ATRN, CCDC187, GPR3, PURB, MECP2, MMRN2, PSENEN, PRR11, AC126175.2, ENDOG, SFT2D2, FA2H, ESCO1,
EMC6, TSGA10, ENSG00000217825, RABGGTA, ENSG00000250159, TSPAN7, ATP6AP1, PARP3, CCDC97, SGSM1, MFSD12, MPPE1, HIBCH, AC108448.1, VCF1, AL590068.1, SLC5A5, FBXL17, SSBP3, AC010271.2, KDM6A, DAPK3, LINC02734, TXNL4A, MDK,
TTC28-AS1, GALNT8, TRIP4, ENSG00000266978, GOLGA5, TLCD3B, SIAH1, SAYSD1, ENSG00000259053, CHAMP1, ENSG00000124224, ENSG00000226445, ENSG00000229068, TMEM33, TRMT44, RNF40, FGFRL1, AP1S1, VCF2, CABP4, ZNF25-DT, RBM12, ZNF92, ENSG00000243280, SEC22C,
AGR2, SNRNP70, AC100871.2, NDRG4, ENSG00000231650, DLGAP4, AC005332.1, DPF3, PAICS, SP4, MTO1, CYP1B1-AS1, TRA2B, CCDC102B, SH3GL1P1, MRPS18A, CHMP7, ENSG00000254067, DMPK, SNTB2, NRF1, MRPL45, PFKFB4, FPR1, GAREM1,
UNC45A, KBTBD2, CEMP1, TAF1B, ZNF770, DLL1, ENSG00000250938, AP2B1, NDUFA6-DT, LINC01128, YEATS4, KIAA0586, FLYWCH2, NIPSNAP3A, PCYOX1, RNU6-218P, WDR13, ENSG00000149557, PSAP, TRAPPC1, DUBR, CENPQ, RPL35A, LRRC8C, NAA50,
ZSCAN16-AS1, THEM6, CYB5A, CENPW, AC100830.2, ADAMTS3, ENSG00000229703, PCGF1, LINC03014, CIRBP, AC078883.2, ENSG00000280154, PRPF38A, ENSG00000223478, AP3M2, ENSG00000237137, ANKRD1, LAMB1, POLR2J2, AP002518.2, LIMK1, MAN1C1, ENSG00000279539, AC024651.2, NFE2L2,
ABCB5, PRPS1, IQCB1, CLPTM1L, AL512625.2, ZNF837, AC087362.1, RNF212B, WDR5B, INTS6-AS1, ZNF182, UNK, ZNF749, ZP3, ENSG00000236790, ACVRL1, ZNF571-AS1, FAM227A, ENSG00000267173, RGR, PURG, ENSG00000273537, LSS, ENSG00000260778, RIC1,
AK5, AC084082.1, ZSCAN32, RETREG3, GLT8D2, MRTFB, SLC17A2, COX17, SUPT3H, TIMM29, PLA2G4E-AS1, VEZT, FRY, MST1, MOB3A, GLA, ENSG00000255073, MVD, SEC16A, ENSG00000257512, DST, POLR1B, CUTA, TSC22D1-AS1, GIHCG,
CYB5R4, FNTA, EMSY, YY1AP1, SLC30A7, LINC03015, MTMR4, RACGAP1, NSD1, AGO3, AIG1, TMEM170A, MTPN, CDK5RAP2, MIR184, AC103702.1, ENDOU, CLUL1, MIGA2, LYPLA2, LINC03009, TPCN2, SLC9A3-OT1, NELFB, ZWINT,
MED18, NPLOC4, CABIN1, PIPOX, TATDN2, MAP4K1-AS1, KIF2A, VASH1, CRTC2, LOC124900179, SLC39A14, ENSG00000256464, RBM25, STT3A-AS1, NDUFAF5, RIIAD1, ENSG00000249372, ENSG00000224505, RELA, TMEM50A, AL353708.3, EFL1, ENSG00000232725, EOLA2, ANO8,
SMYD3, TPM3P9, PHF12, TLE4, BAX, PRDM10-DT, GOSR1, SNRPB2, AP005264.4, TRAPPC14, MTRES1, VPS13D, AL353771.1, RHOV, ENSG00000272869, TECPR1, SSBP3P5, ENSG00000225857, ARPC1A, ENSG00000275121, EIF4E1B, LINC01585, POLI, TIMM22, MIR1183,
LOC101929609, SLC60A2-DT, AC010198.1, FAM120B, ZNF711, PEF1, PNPLA7, ZFP69B, ENSG00000255136, CCZ1B, ENSG00000224311, RARB, WDR55, ZNF497, PRAME, PI4K2B, RABIF, ENSG00000259910, DNHD1, RBFA, USP5, GLI2, AP3S2, EDDM13, DCP1B,
ARID3A, C6orf136, FBXW5, PIGF, DNAAF11, ALDH1L1, WDR12, ZNF493, EPHA3, LDB1, ENSG00000261332, SNORD26, WDTC1, IFT74, CCDC137P1, RBBP6, ASB14, ENSG00000252408, WIPI2, TAGAP-AS1, PTP4A1, ZNF627, CUL3, TECR, TCF12,
DLST, SECISBP2L, ILKAP, PDPK1, LINC00957, EFHC1, RNU4-2, VGF, UBE3D, COL6A4P1, TMEM14A, MAPKAP1, SPATS2, RNU5E-6P, ENSG00000279140, TYW1B, P2RY14, CHPT1, ENSG00000197912, PITPNB, AQP11, AC103724.3, VWDE, GBA1, ZNF551,
ENSG00000261717, MPC2, EIF6, ENSG00000260782, FANCM, ACTN3, DNAJB11, CNOT3, ING3, HEATR5B, CEP120, FOXP1, LOC100287148, ALKBH6, ENSG00000064489, MARCHF5, CLOCK, BANP, TIPARP, DENND6A, DAAM1, NR3C2, VPS13C, TOMM34, IL4I1,
ENSG00000268790, FZD4, LOC317727, HMMR, CBFB, ILF3, ITGAE, TOLLIP, INTS13, HDHD2, ENSG00000198106, LOC105371062, NOXO1, PLK4, CC2D1B, CDH3, ADAP1, ENSG00000268133, COX10-DT, SNRK, MCM9, PI4K2A, SCAMP4, ENSG00000257355, ZNF652-AS1,
MAPK8, DAGLB, PPP1R21, ZNF891, PGBD4, CFAP418, ENSG00000260729, RPS12, SCAI, AP001437.1, USP14, SHCBP1, FLJ30679, AC005304.1, FCRLB, RGS20, TNFRSF10B, CLPX, CEP63, ENSG00000181355, SRFBP1, RNF213-AS1, PITRM1, AC019193.3, GPHRA,
RELT, LRPAP1, POLR2B, HCFC1, AP001271.1, ZNF41, KYNU, SNORA14B, PHETA1, FAH, ENSG00000244300, EFNA3, ASB7, ENSG00000231770, E4F1, AMD1, FAM174A-DT, ENSG00000250900, RFXAP, ITGAX, AFG3L1P, SERTAD1, ZNF100, FAM50A, GLIS2-AS1,
DYNC2I1, RAN, FDPS, TNKS2, PCNP, NAPB, ZNF706, AC093512.1, SPTBN1, UGGT2, ENSG00000224162, ATP2B4, AC078850.2, SET, TNFRSF19, DRC9, ASPNAT, RAB18, AC112220.2, AKR1C1, UBE3C, SNRPA1, PRR3, EIF4A2, MIR1538,
FBXO15, ENSG00000226355, PRMT2, ZSCAN30, RNA5SP20, ENSG00000247735, RN7SKP4, RTL6, CRIPT, LOC124902629, EIF4G1, AC009061.1, ARL16, HEBP2, PTPN1, NCK2, NAIF1, NLK, MLXIP
